GO term: negative regulation of bile acid secretion
Species: Mus musculus
Database: Gene Ontology annotations
Description: Any process that stops, prevents or reduces the frequency, rate or extent of the controlled release of bile acid from a cell or a tissue.
Identifier: GO:0120190
Parent terms: is a negative regulation of organic acid transport; is a negative regulation of secretion; is a regulation of bile acid secretion
Regulates: negatively regulates bile acid secretion
Aspect: biological process
Evidence codes: ISO sequence orthology

Genes annotated directly (1):
- Tnf (tumor necrosis factor): involved in, ISO
